GOBP_ZINC_ION_IMPORT_ACROSS_PLASMA_MEMBRANE
Homo sapiens, MSigDB 2026.2.Hs, GO biological process

zinc ion import across plasma membrane

Exact source: GO:0071578

Members (14):
- SLC39A14 (solute carrier family 39 member 14)
- SLC30A8 (solute carrier family 30 member 8)
- SLC39A4 (solute carrier family 39 member 4)
- SLC39A10 (solute carrier family 39 member 10)
- SLC39A1 (solute carrier family 39 member 1)
- SLC39A5 (solute carrier family 39 member 5)
- SLC39A12 (solute carrier family 39 member 12)
- SLC30A5 (solute carrier family 30 member 5)
- SLC39A3 (solute carrier family 39 member 3)
- SLC39A2 (solute carrier family 39 member 2)
- SLC39A6 (solute carrier family 39 member 6)
- SLC39A8 (solute carrier family 39 member 8)
- SLC30A1 (solute carrier family 30 member 1)
- SLC39A11 (solute carrier family 39 member 11)
